Organism: Homo sapiens
Source: miEAA, miRBase Seed family mature

microRNAs (2):
- hsa-miR-499a-3p
- hsa-miR-499b-3p

microRNA set: ACAUCAC
